Organism: Homo sapiens
Source: GenCC gene-disease validity submissions

Genes (4):
- DVL1 (dishevelled segment polarity protein 1): supportive (autosomal dominant, Orphanet) PMID:25817016
- DVL3 (dishevelled segment polarity protein 3): supportive (autosomal dominant, Orphanet) PMID:26924530
- FZD2 (frizzled class receptor 2): supportive (autosomal dominant, Orphanet) PMID:29276006
- WNT5A (Wnt family member 5A): moderate (autosomal dominant, ClinGen) PMID:10021340 PMID:12839624; supportive (autosomal dominant, Orphanet) PMID:19918918

Disease: autosomal dominant Robinow syndrome
Identifier: MONDO:0008389
